# PNISR

Organism: Homo sapiens
Source: miEAA, NPInter mature

microRNAs (81):
- hsa-miR-136-3p
- hsa-miR-301a-3p
- hsa-miR-23a-3p
- hsa-miR-188-3p
- hsa-miR-4319
- hsa-miR-367-3p
- hsa-miR-125a-3p
- hsa-miR-423-5p
- hsa-miR-27a-3p
- hsa-miR-18a-3p
- hsa-miR-4262
- hsa-miR-377-3p
- hsa-miR-485-3p
- hsa-miR-23b-3p
- hsa-miR-455-3p
- hsa-miR-3184-3p
- hsa-miR-214-5p
- hsa-miR-129-5p
- hsa-miR-361-3p
- hsa-miR-154-3p
- hsa-miR-330-3p
- hsa-miR-374a-3p
- hsa-miR-221-3p
- hsa-miR-363-3p
- hsa-miR-125b-5p
- hsa-miR-18b-3p
- hsa-miR-219a-5p
- hsa-miR-374b-3p
- hsa-miR-1251-5p
- hsa-miR-4458
- hsa-miR-15b-5p
- hsa-miR-103a-2-5p
- hsa-miR-6866-3p
- hsa-miR-301b-3p
- hsa-miR-497-3p
- hsa-miR-323a-3p
- hsa-miR-129-2-3p
- hsa-miR-489-3p
- hsa-miR-130a-3p
- hsa-miR-92a-1-5p
- hsa-miR-32-3p
- hsa-miR-4295
- hsa-miR-181a-3p
- hsa-miR-144-3p
- hsa-miR-130b-3p
- hsa-miR-185-3p
- hsa-miR-3666
- hsa-miR-670-5p
- hsa-miR-542-3p
- hsa-miR-382-5p
- hsa-miR-3129-5p
- hsa-miR-186-3p
- hsa-miR-138-2-3p
- hsa-miR-376a-3p
- hsa-miR-1298-5p
- hsa-miR-181d-5p
- hsa-miR-7-2-3p
- hsa-miR-22-3p
- hsa-miR-181c-3p
- hsa-miR-27b-3p
- hsa-miR-101-3p
- hsa-miR-3681-3p
- hsa-miR-4782-5p
- hsa-miR-181b-5p
- hsa-miR-216a-3p
- hsa-miR-424-5p
- hsa-miR-379-3p
- hsa-miR-376b-3p
- hsa-miR-378a-5p
- hsa-miR-139-3p
- hsa-miR-196b-3p
- hsa-miR-128-3p
- hsa-miR-199b-5p
- hsa-miR-92b-3p
- hsa-miR-199a-5p
- hsa-miR-16-1-3p
- hsa-miR-503-3p
- hsa-miR-25-3p
- hsa-miR-195-3p
- hsa-miR-4735-3p
- hsa-miR-454-3p
